# nuclear polyadenylation-dependent ncRNA catabolic process (GO:0071046)

Organism: Saccharomyces cerevisiae
Source: YeastEnrichr library GO Biological Process 2018
Set type: genes annotated to a Gene Ontology biological process

Genes (20):
RRP4, RRP42, RRP45, LRP1, SKI6, RRP46, TRF5, RAI1, CSL4, AIR2, AIR1, DIS3, PAP2, RRP40, MPP6, RAT1, MTR4, RRP43, MTR3, RRP6
